Organism: Homo sapiens
Source: Harmonizome dataset DisGeNET Gene-Disease Associations
Set type: disease
Association: gene-disease associations curated from genetic association studies
Measurement: genetic association by data aggregation from genome-wide association and other genetic association studies

Genes (93):
- AIP (AHR interacting HSP90 co-chaperone)
- ALK (ALK receptor tyrosine kinase)
- ANXA10 (annexin A10)
- APC (APC regulator of Wnt signaling pathway)
- APEX1 (apurinic/apyrimidinic endodeoxyribonuclease 1)
- ARID1A (AT-rich interaction domain 1A)
- ATAD1 (ATPase family AAA domain containing 1)
- ATM (ATM serine/threonine kinase)
- BRAF (B-Raf proto-oncogene, serine/threonine kinase)
- BRCA1 (BRCA1 DNA repair associated)
- BRCA2 (BRCA2 DNA repair associated)
- BRIP1 (BRCA1 interacting DNA helicase 1)
- CD274 (CD274 molecule)
- CD44 (CD44 molecule (IN blood group))
- CDH1 (cadherin 1)
- CDKN2A (cyclin dependent kinase inhibitor 2A)
- CEACAM5 (CEA cell adhesion molecule 5)
- CHEK2 (checkpoint kinase 2)
- COL11A2 (collagen type XI alpha 2 chain)
- COMT (catechol-O-methyltransferase)
- CTCF (CCCTC-binding factor)
- CTLA4 (cytotoxic T-lymphocyte associated protein 4)
- CTNNB1 (catenin beta 1)
- CYP17A1 (cytochrome P450 family 17 subfamily A member 1)
- CYP1A1 (cytochrome P450 family 1 subfamily A member 1)
- CYP1B1 (cytochrome P450 family 1 subfamily B member 1)
- EGFR (epidermal growth factor receptor)
- ELK3 (ETS transcription factor ELK3)
- EMB (embigin)
- EPCAM (epithelial cell adhesion molecule)
- EPHB1 (EPH receptor B1)
- ERBB2 (erb-b2 receptor tyrosine kinase 2)
- ERCC2 (ERCC excision repair 2, TFIIH core complex helicase subunit)
- FAP (fibroblast activation protein alpha)
- GJA8 (gap junction protein alpha 8)
- GREM1 (gremlin 1, DAN family BMP antagonist)
- GSTK1 (glutathione S-transferase kappa 1)
- GSTP1 (glutathione S-transferase pi 1)
- HEPACAM (hepatic and glial cell adhesion molecule)
- ITGA9 (integrin subunit alpha 9)
- KAT2A (lysine acetyltransferase 2A)
- KRAS (KRas proto-oncogene, GTPase)
- LRRFIP2 (LRR binding FLII interacting protein 2)
- MAP2K7 (mitogen-activated protein kinase kinase 7)
- MAT2A (methionine adenosyltransferase 2A)
- MAX (MYC associated transcriptional regulator X)
- MDM2 (MDM2 proto-oncogene)
- MEN1 (menin 1)
- MGMT (O-6-methylguanine-DNA methyltransferase)
- MLH1 (mutL homolog 1)
- MLH3 (mutL homolog 3)
- MMP7 (matrix metallopeptidase 7)
- MRC1 (mannose receptor C-type 1)
- MSH2 (mutS homolog 2)
- MSH3 (mutS homolog 3)
- MSH6 (mutS homolog 6)
- MTHFR (methylenetetrahydrofolate reductase)
- MUC16 (mucin 16, cell surface associated)
- MUTYH (mutY DNA glycosylase)
- MYC (MYC proto-oncogene, bHLH transcription factor)
- NAT1 (N-acetyltransferase 1)
- NBN (nibrin)
- NHS (NHS actin remodeling regulator)
- NLRP2 (NLR family pyrin domain containing 2)
- NPTN (neuroplastin)
- PALB2 (partner and localizer of BRCA2)
- PARP1 (poly(ADP-ribose) polymerase 1)
- PCNA (proliferating cell nuclear antigen)
- PDCD1 (programmed cell death 1)
- PMS1 (PMS1 homolog 1, mismatch repair system component)
- PMS2 (PMS1 homolog 2, mismatch repair system component)
- POLD1 (DNA polymerase delta 1, catalytic subunit)
- POLE (DNA polymerase epsilon, catalytic subunit)
- PTEN (phosphatase and tensin homolog)
- PTPRG (protein tyrosine phosphatase receptor type G)
- RAD51C (RAD51 paralog C)
- RINT1 (RAD50 interactor 1)
- RNASEL (ribonuclease L)
- RNF43 (ring finger protein 43)
- SEC63 (SEC63 protein translocation regulator)
- SGSM3 (small G protein signaling modulator 3)
- SLC6A2 (solute carrier family 6 member 2)
- SLCO6A1 (solute carrier organic anion transporter family member 6A1)
- SMAD7 (SMAD family member 7)
- SOCS1 (suppressor of cytokine signaling 1)
- STK11 (serine/threonine kinase 11)
- TGFB1 (transforming growth factor beta 1)
- TGFBR2 (transforming growth factor beta receptor 2)
- TIMP2 (TIMP metallopeptidase inhibitor 2)
- TP53 (tumor protein p53)
- VHL (von Hippel-Lindau tumor suppressor)
- XPA (XPA, DNA damage recognition and repair factor)
- ZEB1 (zinc finger E-box binding homeobox 1)

Set: Lynch Syndrome
Link: https://www.disgenet.org/browser/0/1/0/C2931459
